# negative regulation of circadian sleep/wake cycle, sleep

Organism: Drosophila melanogaster
Source: Gene Ontology annotations
Aspect: biological process
Evidence codes: IMP mutant phenotype

Any process that stops, prevents or reduces the duration or quality of sleep, a readily reversible state of reduced awareness and metabolic activity that occurs periodically in many animals.

Genes annotated directly (5):
- Dop1R2 (Dopamine 1-like receptor 2): involved in, IMP PMID:27487216
- Fbxl4 (F box and leucine-rich-repeat gene 4): involved in, IMP PMID:29174887
- InR (Insulin-like receptor): involved in, IMP PMID:24690889
- sand (sandman): involved in, IMP PMID:27487216
- trsn (translin): involved in, IMP (part of response to starvation) PMID:27020744

Identifier: GO:0042321
Synonyms: down regulation of circadian sleep/wake cycle, sleep; down-regulation of circadian sleep/wake cycle, sleep; downregulation of circadian sleep/wake cycle, sleep; negative regulation of sleep
Parent terms: is a negative regulation of circadian rhythm; is a regulation of circadian sleep/wake cycle, sleep; is a negative regulation of behavior
Regulates: negatively regulates circadian sleep/wake cycle, sleep
